# abnormality of the prostate

Organism: Homo sapiens
Source: Harmonizome dataset GWASdb SNP-Phenotype Associations
Set type: phenotype
Association: gene-phenotype associations by manual GWAS curation
Measurement: genetic association by data aggregation from genome-wide association and other genetic association studies

An abnormality of the prostate. (Human Phenotype Ontology, HP_0008775)

Genes (438):
KLK3, MSMB, TERT, ITGA6, KLKP1, SLC45A3, HNF1B, RGS17, ZGPAT, PDLIM5, FERMT2, ZNF652, SIDT1, AFM, RFX6, MDM4, EBF2, CLPTM1L, SHROOM2, EEFSEC, TRIM8, SLC22A3, LMTK2, ATF7IP, NOTCH4,
FARP2, EHBP1, ARMC2, KLK2, THADA, ZBTB38, KCNN3, MAGED1, KCNMA1, GRHL1, CCHCR1, MLPH, FGF10, FSHR, FOXP4, LDAH, CEP152, VWDE, KLK15, ANKRD44, HARS1, IK, GNA12, CTBP2, CTNNBL1,
GLB1, SRA1, CELSR1, PLCL1, TNRC6B, TTC7A, BOLL, PTGFRN, PCDHA4, SGCD, MOB3B, UPF2, CRACD, AKAP6, PCDHA7, PCDHGA2, GRM7, CLDN11, FLJ45872, CSMD1, BAIAP2L1, RNASE9, DNAH12, ZNF385B, ZRANB1,
COQ10B, JAZF1, EVC, CTDSPL, LRP1B, ANK2, HLA-F-AS1, TSEN2, APBB3, RFTN2, PCDHGA1, HAPLN1, CACNA2D3, PKHD1, LOC63930, PRKG1, FLVCR2, PCDHA6, PCDHA1, TMTC2, ACOXL, ABLIM1, AOPEP, ZNF280B, RMDN2,
ANXA13, TNC, CCDC178, DMC1, MALRD1, KIF13A, CELA2A, SPATA16, CALCR, GLI2, EPHA10, FAM124A, ZHX3, CNNM3, SLC51A, FARP1, BIK, ADGRF2P, GTPBP1, PLEKHA7, FYCO1, PCDHA2, CLPB, ZFAND4, CNTNAP2,
DAB1, SMAD6, WWOX, TOP1, PTPRJ, CPS1, TRAPPC9, APP, KLHL32, CNTN4, IL16, SF3B1, POFUT3, GIMAP8, ATG14, RYR1, PPP2R2B, DGKB, SMYD3, NLGN1, MAP3K21, NTNG1, MAGI1, FRMD5, SUPT3H,
EGFR, SHLD1, AIG1, MDGA2, ARFGEF1, MAP2, GALNT1, SUN2, RYR2, FAM227B, GALNT14, CDH13, LMO7, ZNF827, LINC00578, PRR16, CTNNA2, DAB2IP, FRMD4A, ENAM, ELMO1, CYP2C8, ERBB4, BMPR1B, ADAMTSL3,
PCDH9, PXDNL, CHD9, NRXN3, ZNF385D, ANKFN1, TPK1, CHST11, RAB3C, IRF2BP2, ANO2, GATA2, KIF1A, FADS2, PHACTR1, RBMS3, PARD3B, NCOR2, NSF, FHIT, GRIN2B, FGF12, PTPRD, SLC9C2, LHPP,
ALPK3, SDHAF3, DEUP1, KCNJ3, AOX2P, NRG3, LPA, PAX2, SLX9, USP45, RPS6KA2, CADM1, PTPRG, RERE, HMCN2, PEX5L, DYSF, BICC1, EGFLAM, ARHGAP8, GDF3, NBEA, FADS1, SPON1, GRID2,
DCLK1, SOX5, MEMO1, LINC00540, ARMC8, ELAVL2, NAALADL2, FSTL5, ABLIM2, HERC2, FSTL4, VTI1A, NRDC, PTPRM, SLC8B1, ESRRG, LDB2, SPMIP2, EIF3E, SEZ6L, NGEF, FBLN1, SRD5A3, TFEC, ASS1,
COL13A1, C6orf89, TMEM258, HTT, MYRF, CEP112, LOC339166, KIAA1217, GBA3, DOP1A, MACROD1, SFMBT2, KIF13B, TBC1D22A, LIMCH1, MAST4, SLC8A1, TNFSF10, PLEKHH2, FRY, GARIN1B, SERPINB11, PCDH15, LOC339862, SORCS1,
AKNAD1, CADM2, HS3ST4, UMODL1, ABCC11, SCHIP1, UNC13C, DSCAM, EYS, TTC4, BTNL8, CDH12, GLIS3, ELOVL6, TMEM132D, LUZP2, SBF2, LOC728755, ASPA, UBE2W, ASTN2, ATP6V1E1, LAMA2, WHRN, NTM,
MAD1L1, KCNB1, IQCJ, ANK1, SERINC5, UST, SLX4IP, ROBO4, PLA2G4C, TOX, PELP1, MICOS10-NBL1, SRGAP1, KMO, LYN, FAM111B, SGK1, SNCA, CNTN5, RELN, CSPP1, SEMA3E, ENTREP2, PDZRN3, SCUBE1,
ARHGAP15, SCN3A, KIF16B, SLC9A9, ERC2, NUP160, MAN2B2, SAMD3, FGF6, LRP5L, FAM163A, CD38, MACROD2, SLIT1, NXPH1, CCDC174, GALNTL6, CFAP61, ATXN1, CLIC5, PADI3, IRAK3, ICAM5, CTIF, TMEM165,
SNAP25, CLOCK, ITGB2, FRMD6, ANKS1B, ABCC5, NKAIN3, OSBPL1A, SPTBN1, TRMT9B, DCAF4, LINC01621, FAT4, CFAP299, NOX4, DLGAP1, RALYL, ZNRF1, NPHS2, ARHGAP10, SDK1, FCHSD1, SH2D4B, ACER1, RAB30,
IL18, PRKCB, GRIN3A, POU6F1, BLOC1S5-TXNDC5, PDE11A, LRCH1, ABCB5, RBFOX1, MRO, GPAT3, RPTOR, STYK1, BABAM2, TMEM167A, GARNL3, PALLD, SLC35D4, TLL1, GBP3, TEAD1, ALK, HS6ST3, ADAM23, ZFAT,
RNF141, NFIA, TACC2, UBE2S, OPRD1, E2F5, PDE4D, FASTKD4, CDKAL1, DOCK1, MBD5, LRRCC1, SCOC, SMAGP, KIAA0825, RPSAP52, MED12L, SCN9A, AUTS2, CAP2, MAPK4, FGF5, GPN1, RBFOX3, CUL5,
MICAL3, CS, SFXN1, DACH2, FMNL2, SND1, LOC145845, VWF, RNF103-CHMP3, R3HDM1, ADAMTS9, IL1RAPL1, MLLT3

Link: http://jjwanglab.org/gwasdb/gwasdb2/gwasdb2/go_trait/HP:0008775
